microRNA set: CHMP7
Species: Homo sapiens
Database: miEAA, NPInter mature

microRNAs (73):
- hsa-miR-103a-2-5p
- hsa-miR-1183
- hsa-miR-1202
- hsa-miR-1228-3p
- hsa-miR-1236-3p
- hsa-miR-1250-5p
- hsa-miR-1251-5p
- hsa-miR-1281
- hsa-miR-135a-5p
- hsa-miR-135b-3p
- hsa-miR-140-3p
- hsa-miR-141-3p
- hsa-miR-1468-5p
- hsa-miR-149-3p
- hsa-miR-15b-5p
- hsa-miR-185-3p
- hsa-miR-194-3p
- hsa-miR-204-5p
- hsa-miR-20b-3p
- hsa-miR-211-5p
- hsa-miR-2113
- hsa-miR-24-2-5p
- hsa-miR-25-3p
- hsa-miR-29a-3p
- hsa-miR-29b-2-5p
- hsa-miR-29c-3p
- hsa-miR-3065-3p
- hsa-miR-3116
- hsa-miR-3126-3p
- hsa-miR-3128
- hsa-miR-3130-3p
- hsa-miR-3163
- hsa-miR-3176
- hsa-miR-3180-3p
- hsa-miR-3183
- hsa-miR-32-3p
- hsa-miR-331-3p
- hsa-miR-363-3p
- hsa-miR-367-3p
- hsa-miR-411-3p
- hsa-miR-412-3p
- hsa-miR-4251
- hsa-miR-4254
- hsa-miR-4261
- hsa-miR-4268
- hsa-miR-4276
- hsa-miR-4279
- hsa-miR-4287
- hsa-miR-4306
- hsa-miR-4327
- hsa-miR-4329
- hsa-miR-452-3p
- hsa-miR-486-3p
- hsa-miR-488-3p
- hsa-miR-505-3p
- hsa-miR-532-3p
- hsa-miR-539-5p
- hsa-miR-571
- hsa-miR-577
- hsa-miR-578
- hsa-miR-612
- hsa-miR-633
- hsa-miR-642a-5p
- hsa-miR-664a-3p
- hsa-miR-7-2-3p
- hsa-miR-767-3p
- hsa-miR-769-3p
- hsa-miR-874-3p
- hsa-miR-877-3p
- hsa-miR-92a-1-5p
- hsa-miR-92b-3p
- hsa-miR-942-5p
- hsa-miR-944
